Organism: Homo sapiens
Source: Enrichr library HuBMAP ASCTplusB augmented 2022
Set type: marker genes of a cell type
Resource: https://hubmapconsortium.github.io/ccf-asct-reporter/

Genes (105):
- ALOX5 (arachidonate 5-lipoxygenase)
- AQP3 (aquaporin 3 (Gill blood group))
- CBX7 (chromobox 7)
- CD27 (CD27 molecule)
- CD79A (CD79a molecule)
- CPNE5 (copine 5)
- DERL3 (derlin 3)
- DUSP5 (dual specificity phosphatase 5)
- FCGR2B (Fc gamma receptor IIb)
- FCGR3A (Fc gamma receptor IIIa)
- FCRL3 (Fc receptor like 3)
- FCRLA (Fc receptor like A)
- GNLY (granulysin)
- HBA1 (hemoglobin subunit alpha 1)
- HBA2 (hemoglobin subunit alpha 2)
- HBB (hemoglobin subunit beta)
- HID1 (HID1 domain containing)
- HLA-DOB (major histocompatibility complex, class II, DO beta)
- IGHA1 (immunoglobulin heavy constant alpha 1)
- IGHA2 (immunoglobulin heavy constant alpha 2 (A2m marker))
- IGHG1 (immunoglobulin heavy constant gamma 1 (G1m marker))
- IGHG2 (immunoglobulin heavy constant gamma 2 (G2m marker))
- IGHG3 (immunoglobulin heavy constant gamma 3 (G3m marker))
- IGHG4 (immunoglobulin heavy constant gamma 4 (G4m marker))
- IGHGP (immunoglobulin heavy constant gamma P (non-functional))
- IGHV1-18 (immunoglobulin heavy variable 1-18)
- IGHV1-2 (immunoglobulin heavy variable 1-2)
- IGHV1-46 (immunoglobulin heavy variable 1-46)
- IGHV1-69-2 (immunoglobulin heavy variable 1-69-2)
- IGHV2-5 (immunoglobulin heavy variable 2-5)
- IGHV3-11 (immunoglobulin heavy variable 3-11)
- IGHV3-15 (immunoglobulin heavy variable 3-15)
- IGHV3-21 (immunoglobulin heavy variable 3-21)
- IGHV3-23 (immunoglobulin heavy variable 3-23)
- IGHV3-30 (immunoglobulin heavy variable 3-30)
- IGHV3-33 (immunoglobulin heavy variable 3-33)
- IGHV3-48 (immunoglobulin heavy variable 3-48)
- IGHV3-7 (immunoglobulin heavy variable 3-7)
- IGHV3-74 (immunoglobulin heavy variable 3-74)
- IGHV4-34 (immunoglobulin heavy variable 4-34)
- IGHV4-39 (immunoglobulin heavy variable 4-39)
- IGHV4-59 (immunoglobulin heavy variable 4-59)
- IGHV5-51 (immunoglobulin heavy variable 5-51)
- IGKC (immunoglobulin kappa constant)
- IGKV1-12 (immunoglobulin kappa variable 1-12)
- IGKV1-16 (immunoglobulin kappa variable 1-16)
- IGKV1-17 (immunoglobulin kappa variable 1-17)
- IGKV1-27 (immunoglobulin kappa variable 1-27)
- IGKV1-33 (immunoglobulin kappa variable 1-33)
- IGKV1-5 (immunoglobulin kappa variable 1-5)
- IGKV1-6 (immunoglobulin kappa variable 1-6)
- IGKV1-9 (immunoglobulin kappa variable 1-9)
- IGKV1D-39 (immunoglobulin kappa variable 1D-39)
- IGKV2-30 (immunoglobulin kappa variable 2-30)
- IGKV3-11 (immunoglobulin kappa variable 3-11)
- IGKV3-15 (immunoglobulin kappa variable 3-15)
- IGKV3-20 (immunoglobulin kappa variable 3-20)
- IGKV4-1 (immunoglobulin kappa variable 4-1)
- IGLC1 (immunoglobulin lambda constant 1)
- IGLC2 (immunoglobulin lambda constant 2)
- IGLC3 (immunoglobulin lambda constant 3 (Kern-Oz+ marker))
- IGLL5 (immunoglobulin lambda like polypeptide 5)
- IGLV1-40 (immunoglobulin lambda variable 1-40)
- IGLV1-44 (immunoglobulin lambda variable 1-44)
- IGLV1-47 (immunoglobulin lambda variable 1-47)
- IGLV1-51 (immunoglobulin lambda variable 1-51)
- IGLV2-11 (immunoglobulin lambda variable 2-11)
- IGLV2-14 (immunoglobulin lambda variable 2-14)
- IGLV2-23 (immunoglobulin lambda variable 2-23)
- IGLV2-8 (immunoglobulin lambda variable 2-8)
- IGLV3-1 (immunoglobulin lambda variable 3-1)
- IGLV3-19 (immunoglobulin lambda variable 3-19)
- IGLV3-21 (immunoglobulin lambda variable 3-21)
- IGLV3-25 (immunoglobulin lambda variable 3-25)
- IGLV3-9 (immunoglobulin lambda variable 3-9)
- IGLV4-69 (immunoglobulin lambda variable 4-69)
- IGLV6-57 (immunoglobulin lambda variable 6-57)
- IL10RA (interleukin 10 receptor subunit alpha)
- IRF4 (interferon regulatory factor 4)
- ITGB7 (integrin subunit beta 7)
- KCNN3 (potassium calcium-activated channel subfamily N member 3)
- LAX1 (lymphocyte transmembrane adaptor 1)
- LSR (lipolysis stimulated lipoprotein receptor)
- LY9 (lymphocyte antigen 9)
- MEI1 (meiotic double-stranded break formation protein 1)
- MS4A1 (membrane spanning 4-domains A1)
- MZB1 (marginal zone B and B1 cell specific protein)
- ORMDL3 (ORMDL sphingolipid biosynthesis regulator 3)
- P2RY10 (P2Y receptor family member 10)
- PNOC (prepronociceptin)
- POU2AF1 (POU class 2 homeobox associating factor 1)
- PRDM1 (PR/SET domain 1)
- SDC1 (syndecan 1)
- SEC11C (SEC11 homolog C, signal peptidase complex subunit)
- SFMBT2 (Scm like with four mbt domains 2)
- SLAMF1 (signaling lymphocytic activation molecule family member 1)
- SLAMF7 (SLAM family member 7)
- SP140 (SP140 nuclear body protein)
- SPAG4 (sperm associated antigen 4)
- TENT5C (terminal nucleotidyltransferase 5C)
- TIGIT (T cell immunoreceptor with Ig and ITIM domains)
- TNFRSF13B (TNF receptor superfamily member 13B)
- TNFRSF17 (TNF receptor superfamily member 17)
- WNT10A (Wnt family member 10A)
- ZBP1 (Z-DNA binding protein 1)

Gene list: Plasma cell - Bone Marrow
